# lateral IC periaqueductal gray

Organism: Mus musculus
Source: Enrichr library Allen Brain Atlas
Set type: genes expressed above or below the brain average in a brain structure
Resource: http://www.brain-map.org/

Up-regulated or higher (301):
Abhd15, Acrv1, Adgrf3, Adra2b, Ahctf1, Aldh1l1, Amt, Angpt4, Angptl4, Ap1s2, Hap1, Apoc4, Arrdc5, Ascc3, Asl, Ate1, Atpsckmt, Baiap3, Batf, Bend6, Bfsp1, Bnc2, Bpifb4, C10ORF82, C11ORF88,
C19ORF40, C19ORF66, C4ORF46, Ca9, Cachd1, Cartpt, Cbfb, Cbln2, Ccdc146, Ccdc17, Ccdc27, Ccl1, Ccl28, Cd300c, Cd83, Cdc7, Cdca5, Cdh24, Cdkl1, Cer1, Cfi, Cgref1, Clcnkb, Cldn7, Clgn,
Clu, Cmklr2, Col11a1, Col15a1, Col16a1, Corin, Crebl2, Crybb2, Cstf2, Cubn, Cul4b, Cxcl2, Cxcl5, Cygb, Cys1, Dand5, Ddc, Ddr2, Ddx28, Dgcr2, Disp1, Disp2, Dlec1, Dmbx1, Dnajc27,
Doc2a, Dzip3, Ednra, Efhc1, Eml2, En1, Endod1, Epha8, Ephb1, Erp27, Exd1, FAM127C, Fam89a, Fbxo3, Fibin, Flt3l, Fn3k, Galntl5, Gkn2, Glra2, Glra3, Gpatch1, Gpatch2, Gpc5, Gpr183,
Grpel2, Gsto2, Ngb, Gtpbp8, Gxylt1, Has2, Hjurp, Hmga1, Hoxb13, Hs6st2, Hsf4, Htr2c, Hycc2, Iapp, Ibsp, Icmt, Ifna4, Il18rap, Il23a, Il33, Il7, Il7r, Invs, Irx1, Itpr3,
Jak1, Kcnmb2, Khdrbs2, KIAA0930, Kif18b, Klhl1, Kremen2, Krt39, Lamp3, Lgi3, Lif, Lin28b, Lingo4, Lrrc36, Lrrc43, Lrrtm2, Lsm6, Ltbp3, Lypd6b, Lyrm4, Lyzl4, Mab21l1, Map3k13, Map4k2, Ebf3,
Marchf11, Matcap1, Med1, Med12l, Metrn, MGC50722, Atr, Mmp27, Mpl, Msc, Mtnr1b, Mybph, Myo15a, Nbas, Nbr1, Nek3, Neurod4, Nexn, Ngfr, Ninl, Nol7, Nova1, Npas1, Npff, Nr2f2,
Nsmaf, Nudt6, Odf4, Ogfod1, Onecut1, Opalin, Oprl1, Or10q1, Or51d1, Pank4, Paqr6, Pawr, Pcca, Pcdh18, Pcdhb16, Pcdhga2, Pdcl2, Pdk3, Phb1, Pigl, Pip5kl1, Pla2g12a, Plcxd3, Plk5, Plscr5,
Pnkd, Pnkp, Poglut1, Pou4f1, Ppil6, Ppp2r3a, Prkra, Prmt2, Prss35, Ptprm, Rab43, Rab9b, Rai14, Rasgrf2, Renbp, Rfx7, Rgs17, Riok1, Ripk2, Rnase11, Rnase12, Rnd1, Rnd2, Rpl26, RPS4Y1,
Rps8, Rtkn2, Rwdd2a, Rxfp3, Sars2, Scgb3a2, Scgn, Sema3f, Sema6a, Sema7a, Senp8, Serpine2, Sfrp4, Sit1, Slc10a2, Slc17a6, Slc1a6, Slc25a41, Slc26a3, Slc26a5, Slc28a1, Slc2a2, Slc6a11, Slc8a3, Slc9a6,
SLCO1B3, Sncg, Sntn, Snx30, Spag5, Spata18, Spin4, Sptlc3, Srl, Srpk3, Stx16, Tab1, TAS2R4, TAS2R41, Tcf7l2, Th, Tinf2, Tlcd2, Tmem154, Tmem163, Tmem177, Tmem39a, Traf4, Traf7, Trim21,
Trim66, Ttc16, Ttf2, Ttn, Tubal3, Tubgcp3, Txndc12, Txndc8, Uap1l1, Ube2e1, Uck1, Uts2r, Vamp1, Vamp4, Vegfb, Vsig10l, Vwa5b2, Wbp2nl, Wdr73, Wrn, Zbtb11, Zfhx3, Zfp182, ZNF358, ZNF773,
Zscan5b

Down-regulated or lower (300):
Abhd2, Abhd5, Acsl4, Actn4, Adamts15, Adgra2, Adgre1, Adh7, Adi1, Adm, Agfg2, Aldh16a1, Alox12, Alx3, Amacr, Amdhd2, Ankib1, Ankrd22, Ap4m1, Arf6, Arhgap22, Arhgap25, Armc7, Atg10, Atp10a,
Atp6v0a4, Avpr2, Azin1, Bcl2l10, Bcl7c, Bcr, Borcs5, C14ORF180, C1ORF210, C1ORF35, C1ORF68, C1qtnf7, C5ORF30, C6ORF211, C7ORF31, C8ORF4, C9ORF131, C9ORF85, Camk1g, Cpb1, Carm1, Cchcr1, Ccnd2, Cd5, Cdc6,
Cep57l1, Ces4a, Cfd, Cflar, Chchd6, Chrng, Ciao3, Cinp, Clca1, Cldn14, Cldn6, Cntd1, Col22a1, Comt, Coq4, Cox10, Cpxcr1, Cripto, Cryba4, Ctnna2, Cuzd1, Cxcl10, CYP3A5, Dapl1, DAZ2,
Ddah2, Dennd10, Dmbt1, Crp, Dnaaf19, Dnase2a, Dppa4, Dpyd, Dtna, E2f7, Efl1, Egfl6, Egln2, Eif4enif1, Eif6, Elmo3, Emg1, Esm1, Etfdh, Fabp6, Fahd1, Fam53a, Fam76b, Fap, Fars2, Fbp2,
Fbxo42, Fbxo8, Fezf1, Fgl1, Fktn, Fmo1, Fmo2, Fndc3b, Foxs1, Fuz, Fyb2, Galnt4, Gba2, Gcat, Gdf9, Get4, Gna14, Gpn2, Gtf3c5, H2az2, Habp2, Hacl1, Haus1, Hbp1, Hdac9,
Hrh1, Hsd11b2, Hsd17b6, Hsd3b7, Hsf2, Htr3a, Ift70b, Ikzf3, Il18, Il1r2, Il2rb, Il6ra, Insrr, Islr, Isx, Izumo1, Kcnmb4, Klf11, Klhl15, Kmt5c, Kng1, Krcc1, Larp1, Lclat1, Lcn12,
Lipg, Lrp10, Lum, Lvrn, Lyzl1, Magt1, Mcee, Mdfi, Mepce, Mettl6, Mgst2, Mid1, Mnd1, Mob1b, Morc1, Mrps12, Ms4a2, Mstn, Mtr, Mylip, Nab1, Nck1, Ndst2, Nfu1, Nipsnap3a,
Nlrx1, Nop16, Npy2r, Nr2c2ap, Nras, Nsmce1, Nt5dc2, Ntsr1, Nuak1, Nucb2, Nuf2, Nup43, Oma1, Osgin1, Otol1, Palmd, Pcdhb2, Pcgf6, Pde6a, Pds5b, Pgd, Phf21b, Pkp1, Plbd1, Plcz1,
Poc1a, Rbp4, Polr3e, Polr3f, Ppfia2, Prkab1, Prmt6, Proz, Prrx1, Prss37, Psmd8, Pwp1, Qpct, Rabgap1l, Rbm44, Rbm4b, Rbp1, Rbp3, REG1A, Retreg1, Rexo2, Rfesd, Rftn2, Rfx2, Rin2,
Ripor2, Rnf167, Rnf2, Rnf20, Rpa3, Rpl18a, Rps6kl1, Rreb1, Rtn4rl1, Rufy4, Scara5, Scml4, Sec16b, Sec31b, Seh1l, Wbp4, Sgsh, Sim1, Slc10a5, Rfc1, Slc22a3, Slc30a4, Slc3a2, Slc45a2, Slc68a1,
Socs6, Sorcs2, Spata20, Srpx, Stk3, Stt3b, Stxbp2, Sult1c2, Tbc1d9, Tdg, Tk1, Tmem128, Tmem167, Tmem171, Tmem185b, Tmem39b, Tmem9b, Tnfrsf19, Tomm6, Top3b, Tor1a, Trib3, Trpc6, Trpm5, Tspan31,
Twf2, Txndc2, Ubxn6, Ucp1, Ucp2, Uevld, Ufsp1, Uggt2, UGT1A3, Unc119b, Usp3, Vrk2, Vwa5b1, Wdhd1, Wdr17, Wdr41, Wdr86, Wee2, Xpa, Yap1, Yipf7, Zfp82, Zkscan17, ZNF208
